Organism: Homo sapiens
Source: ChEA3 tissue library, skin
Content: genes co-expressed with the factor in samples of this tissue

Co-expressed genes (300):
RP11-449I17.9, CCDC152, SCN7A, EBF1, TRA2A, SMIM14, NPY1R, ZNF677, RP11-282M16.1, TSPAN8, HTR1DP1, BNIP3P38, HIGD1AP18, CPEB3, ZNF345, NRXN3, CTD-2287O16.1, KCTD6, RERGL, ITM2A, CNTD1, PLAGL1, TMEM100, LNPK, PCMTD1,
CH507-9B2.9, MRFAP1L1, ANKRD46, PPP3CB, MAP4K5, MANSC1, UPF3AP1, RAB1A, MMD, MEAF6, PDCD4, ETFBKMT, CPE, EIF4E, PREPL, C7, ZFP14, YPEL2, KL, NDUFA5, EVI5, EEF1AKMT2, PCDHB4, UBE2B, RP11-359P18.2,
CLDN8, NPTN, ID4, CHPT1, AK7, ZNF599, C1orf56, ZNF273, MAT2B, CA13, RP11-344N17.2, TAL1, SIAH1, PSMD5, SSPN, ZFAND6, GABARAPL2, NFYC, TNFRSF13C, OTUD1, CTD-2290C23.1, SPAG16, ZC2HC1A, PHYHIPL, PPP1R2,
RP11-568G11.5, REST, IER3IP1, RALA, ZNF548, MYLK4, ANKRD42, RFFL, ANGPTL5, POLR2M, STXBP3, FAM221A, SLC71A3P, KLB, SLC22A3, ACADL, LEPR, KMT2E, AC018634.9, NACA3P, GIPC2, RPL23, SPRY1, RAI2, SRRM1,
CLPX, GLCCI1, TFAP2C, ZBTB18, FAM153B, CCL14, RP11-231N9.1, RP11-136C24.1, P2RY14, GABPB2, RAB14, USP6, BORCS7, AC025335.1, ARGLU1, YTHDF2, L3MBTL4, CLDN16, RCOR3, AXIN2, TSPAN13, VBP1, SUMO1, PANK1, C5orf15,
CD9, GTF2IRD1P1, TMEM9B, GTF2IP1, COX20, YTHDC1, AC007906.1, OTUD7A, MAF, MYB, ARNT, CCL15-CCL14, TM2D1, SENP7, CFHR1, COQ10B, PPP6C, TUSC1, NACA4P, PPP1R12A, NFIA, N4BP2L1, GAS1, RAB6A, SNIP1,
CDC37L1, RUNDC3B, FAM204A, FAM153A, OMD, PTGDR, RERG, HIPK1, LAPTM4A, MYOZ2, RALYL, SRSF2, SENP1, PPP4R3A, GOLGA8F, AVPR1A, GAL3ST4, SLC22A5, MOB1B, LYVE1, BTC, MKRN1, SRGAP2C, RP11-569G9.7, CD1A,
ZBTB43, FLI1, CD1E, ZNF829, IKZF5, CNTNAP3B, HEY2, LHFPL6, CLCN3, SLTM, ATP1B1, CCL28, GLB1L3, MBNL2, TMBIM4, LVRN, ARHGAP12, FGD5, PCDHB10, PCDHB14, C11orf71, SASH1, RP11-452N17.1, MAMDC2, RP11-35D5.4,
GATM, PRRC1, ATF1, SLC15A1, H3-3B, AC008850.3, CILK1, NADK2, FGF14, ABHD18, RAB40B, OARD1, KRAS, C1orf52, LRRC75A, NPM1P41, SPATA22, LUZP2, NAP1L2, GCH1, RNF149, RWDD4, BEND2, UBE2E2, NPFFR1,
GAPDHP62, ANKRD62P1, EBF3, PRKAA1, BTNL9, REEP1, H3-3A, AADACL2, PRIMPOL, SLC19A2, GLDN, DZANK1, RP11-240E2.2, SMNDC1, GHR, RTN1, VPS26A, HECA, LRRC1, RAB2B, TMEM128, LRIG2, XK, ZNF224, ENDOU,
SH3BP2, RBM25, USP32P1, CDC42SE2, NUDT4, DYNC1LI2, RPS24P8, PPIG, COIL, GOLPH3, THAP5, RP11-203I16.7, XPNPEP3, RMI1, CPEB2, RABL2B, GLTP, CARD8, RAB21, XRN1, BMP3, MPIG6B, EMCN, TAPT1, UNC13C,
RABL2A, TRIT1, RAB28, TMEM213, MBIP, DCK, PHF10, CYP21A2, PIWIL1, ARLN, HNRNPH1, MAN1C1, SCARF1, MTHFD2L, RP11-927P21.9, INSYN2A, PTPRO, NFIB, HDIP1, PCMT1, SHLD2P1, GSTA4, HYCC2, TSNAX, AC005251.3

Transcription factor: EBF2 (EBF transcription factor 2)
